mmrn1
Homo sapiens, Harmonizome dataset GeneRIF Biological Term Annotations

multimerin 1. Multimerin is a massive, soluble protein found in platelets and in the endothelium of blood vessels. It is comprised of subunits linked by interchain disulfide bonds to form large, variably sized homomultimers. Multimerin is a factor V/Va-binding protein and may function as a carrier protein for platelet factor V. It may also have functions as an extracellular matrix or adhesive protein. Recently, patients with an unusual autosomal-dominant bleeding disorder (factor V Quebec) were found to have a deficiency of platelet multimerin. [provided by RefSeq, Jul 2008] (NCBI Entrez Gene Database, 22915)

Set type: biological term
Association: gene-biological term associations from literature-supported statements describing functions of genes
Measurement: association by literature curation

Genes (2):
VWF, MMRN1
